Gene list: COLON
Species: Homo sapiens
Database: Enrichr library TISSUES Curated 2025
Set type: genes or proteins expressed in a tissue or cell type
Resource: https://tissues.jensenlab.org/Search

Genes (1118):
UBXN1, TSPAN8, ZC4H2, NXPE4, RAB22A, FRMD8, TSPAN33, FEM1C, CLDN4, MRPL34, SLC35F2, SIGIRR, C1QTNF1, ACVR2A, GSDMB, ZDHHC3, LIME1, RPS6, ARID5B, VPS26A, ATPSCKMT, PAFAH1B1, FAM151A, SLC30A9, BCO1,
AP3B1, VPS33A, TNPO3, SELENBP1, SLC12A8, VPS45, ZNF3, USP48, MMP7, TBC1D2B, TMIGD1, TLE1, FAM114A1, MBD4, CSNK1G2, POGZ, AKAP7, SDHA, MYCT1, RPLP0, HTR2B, ADGRL3, HDAC11, ILK, GALE,
ANXA10, BLCAP, LTBP3, ISG15, SPG11, PSME3IP1, APTX, CD151, FNTA, SLC35B3, CXXC1, CIDEC, SFTA2, RPL21, HOXB5, MTERF1, DNAJC10, BCAS3, ZNF552, ZNF212, HLA-DRA, NLRP3, TFF3, CES3, WDR91,
RIPOR1, KMT5B, PTPN3, OSMR, SETDB2, TBCD, SLC17A5, PKP3, GUSB, UGT1A8, NSUN4, GANC, ZNF555, TMPRSS4, ATP11B, SNAP47, TANK, DNA2, TTI2, SERPINB6, PLAGL1, EI24, SOD3, SPATA7, GDAP2,
NMRK1, CNDP2, NOXO1, RAB17, APOA4, GTF3C2, RBM8A, RSRC2, NIPSNAP2, CD164, ZNF22, CWH43, SHROOM3, STUB1, ZNF394, AKAP1, HDHD3, CLDN3, AHCYL2, ATP8B2, MUC5AC, SLC6A18, FBXL20, TMEM187, DBR1,
ACOT4, HAUS6, DNAJB5, TRIM15, SNX7, ZNF250, XPNPEP2, TASP1, SAE1, KIF21A, MRPS11, CYB5R1, SEPTIN11, AGR2, CTSZ, ALDH1A1, ARHGEF10L, HSD17B2, NOX1, CRADD, COASY, HDAC7, YY1AP1, PMPCA, TP73,
PLIN3, WDFY3, SPON2, TOR4A, LIPH, SMUG1, EPN3, PAPSS2, AK4, ETV4, MAPKAPK3, SPNS1, NOP2, KLHL28, ODAPH, PLEKHB2, GAL3ST3, GLRX2, NDUFA9, ERCC6L, NR1H4, TMC4, CBLIF, TSPAN3, DMAP1,
SGO2, DUS2, RHOJ, RSL1D1, RASSF9, SMTN, SLC39A5, THNSL2, LOC102723996, ATF7IP, GKN1, LAMB1, RSAD1, RPL28, SEMA4B, TRIM39, CLCA4, SLC23A1, PRDM10, TENT5A, LRRC19, DCUN1D2, MARS2, TRAF3IP2, ATF7,
SLC5A12, GIN1, DUS1L, CTDP1, AKR1C3, PFN1, TBC1D23, SACK1E, DOK4, PTPN4, CRABP2, HOXD10, EGLN3, FUT5, ACOX1, PHF20L1, ASMTL, AP3S2, SLC47A2, LNX2, PCNX4, AQP2, MTIF3, LYRM1, STX3,
DEPP1, CAPN13, FAM50A, PAQR5, OTUB1, DISP1, PLEKHA5, HPGD, TRIM8, MUC12, ZSWIM1, PRICKLE3, EEF1AKMT3, SNX3, SLC28A2, TSC22D1, CIMAP1D, UTP6, CYP2B6, PIMREG, CCL26, ALPG, AHNAK2, TMEM134, MAP3K9,
SLC38A12, STAP2, SLU7, EXOSC2, RPS2, ELOC, SERPINA4, GAREM1, KIF16B, OGFOD2, NEK3, AP3B2, TIGD6, TP53I13, DPP4, TRIM31, ACTR3B, TSEN15, FMO1, ST8SIA1, RPS19, TNS2, ESYT3, SCNN1A, MBOAT7,
RPL3, SLC39A14, MRPL38, FOXI1, TPST2, NCBP3, ZFP2, DEF8, SLC44A3, CDC40, MFSD6, SETD5, TSPAN13, LRRC2, GDA, ADAMTS5, CLCNKA, CASD1, ZNF524, NLRP2, DLGAP3, TRMU, CLEC1B, RPL37, OLFM4,
SLC30A5, CLDN8, CDCA4, FBXO28, QPCTL, PHF23, SNCG, ZNF217, MUC20, CKMT1B, GEMIN8, DAND5, ARHGAP29, VRK2, USP22, PMF1-BGLAP, SLC22A6, SMIM30, RPS10, MPZL3, MEP1A, EIF4EBP1, RAB7B, DAO, FGF19,
SLC28A1, OGT, SRI, SLC29A1, ICOSLG, EIPR1, PLD3, PTTG1IP, YTHDF1, DIDO1, MICAL2, PPM1A, RAD17, ETFA, METTL18, HEPH, CUX1, HADHB, NOSTRIN, BTN2A1, RNF111, CNPY3, RUVBL2, KCTD9, ABHD17A,
LGALS9C, GATAD2A, HMBS, ATF4, SMIM3, ACTN1, MTMR9, SLC28A3, AKR1A1, ZWINT, MDM2, RETREG1, TMEM184C, LRRFIP2, SMTNL2, SRSF5, CLEC7A, CLIP1, GLB1, RARG, RAB3IL1, TSPAN1, ARHGEF19, DDX24, SLTM,
SLC12A2, TSC22D3, GRM8, TMEFF2, CDCA8, INTS11, FAM161A, PPIL4, FBXO22, MYOM3, TMEM223, TMEM200A, LEFTY1, P4HA3, CCDC92, DPP9, MYH11, HNF1B, SGIP1, SLC37A4, PPP1R1B, PLAAT3, DPEP1, CCDC170, IL12RB1,
PAX4, REL, AEN, ZNF280C, PLA2G15, ITPKB, SLC22A23, MPPED2, IGFBP4, ANKZF1, KLK6, DNAJB2, SLC2A4, CARD6, SRSF6, PRPF6, ITGB7, PSEN2, FCGBP, KRT24, B4GAT1, RPL27A, IL17RE, ACADL, PRSS8,
DROSHA, TM9SF2, TRPM7, STARD3NL, SLC35B2, STK17A, MORF4L1, CSDC2, PROC, TRIOBP, PRR5, SLC35H1, PECR, TYW1, DPYS, PLSCR1, GOSR2, LMO2, ZBTB20, CXCR4, FOXF1, CD59, TRAPPC11, EZR, MISP,
CLPTM1L, AURKA, ACOT7, CEACAM7, AFTPH, FTL, DNAI7, RELA, GREM2, LYPLA2, MOB2, CHCHD4, SMG8, TRMT2A, CLDN2, CNNM2, CTNNA1, TPM2, ABCB6, AHCYL1, TMEM252, ERC1, SMPDL3B, POLDIP2, ATL2,
UGT1A10, PPP2R1A, POPDC2, IL37, SLC6A7, SNRPF, KRT8, WDR55, ANKRD49, TRIT1, LYZ, TM4SF4, PTPRB, TRMT2B, CTSL, ARFGEF3, TP53, OTULINL, MYH14, LPCAT4, BEST2, NR2C1, PCNX2, CA9, AK1,
CDX2, GIPR, PAMR1, ALG13, CDK18, APIP, TYW2, CALB2, MARS1, MTAP, PLCD3, GHDC, IRF2BP1, STC1, WDR1, ZFAND1, GALNT11, CYP3A5, KLC3, PLEKHA3, INTS12, ARHGEF17, SLC26A3, DHRS4L2, EGF,
RETSAT, SOD2, ST13, CKMT1A, DOCK2, SCAPER, ADTRP, NUP62CL, KLKB1, DEAF1, AMMECR1L, FAM234A, TMEM54, HOXB6, OGG1, VPS52, TMEM86A, HEATR6, ATXN7, CD177, SGK3, SLC27A2, RPS6KA1, KCTD5, HMBOX1,
IARS1, INPP1, HDX, SERPINA1, PLK2, CTBP2, TMEM39A, TFF1, BLTP1, ANKMY2, ANXA9, RPL5, ADIPOR2, TRPV4, ELMO3, SMYD3, CCL24, RPL35A, MS4A12, DEPTOR, ACBD4, ADCK5, UNC5CL, RGN, BIVM,
RELT, ACADM, DCHS2, PTPRJ, SLC16A9, TRABD2A, SQLE, PYCARD, TRMO, SCEL, ZZZ3, NLRX1, CARD14, DNAAF2, YIF1B, MTARC2, SELENOO, LMNA, PPP2R5D, ANKRD50, SLC35A2, SNRNP25, RNF167, ETS2, COQ6,
RNF19A, CHCHD2, CISH, MUCL3, CD109, RNASEH1, SMARCC2, SH3RF2, SLC25A39, SLC22A11, SLC5A10, ANKRD44, LSR, KITLG, TDG, FPGT, SUMF1, TINAGL1, ICA1, RORC, NMNAT3, SYBU, PPP1R21, PGA5, PHF10,
ACOX2, CAPRIN1, AMDHD1, ZNF280D, AKR1C1, FUT3, C8G, GDE1, GPRC5A, PEX26, ZNF496, ZNF562, PHETA2, UBQLN4, RBM28, ANKRD10, TRPV5, SLC9A3, METTL25, GALNT9, DHX32, DNHD1, PEDS1, MECP2, RPL18,
RHOA, EDN2, CXCR3, SLC47A1, BPGM, ARHGEF38, CLCN3, CALML4, ZNF821, ACY3, LRG1, RGS14, RAB1A, RPL39, TGFA, SMAP2, TP53RK, DEFB1, PSTK, RNASE3, GNPNAT1, FOS, NPHS2, KHNYN, YWHAZ,
THOC5, FERMT1, RBM15B, ATP8B4, SUMF2, FIG4, FBXL5, TMC7, MUC4, CCDC80, MT1X, PSKH1, DGCR6L, PARVB, SULF2, P4HB, FAU, ANKEF1, WFDC1, GLUL, TMEM185B, GIPC2, ARHGDIA, SMAGP, IDH2,
PPIE, POLR1A, FKBP8, LGALS4, PCGF2, TFF2, SPDL1, SCAP, PTPN12, N4BP2L2, DNAJC19, FLAD1, AADAC, AQP8, GCNT3, CASP5, SPRTN, EIF4ENIF1, BSPRY, SIRT7, CARMIL1, ORMDL3, BTBD2, CDC20, CYP4F11,
RPL26, FAM3A, MANF, PRKCZ, LEO1, BRD3, NXPE1, CYP4A11, CFAP410, EGLN1, UBE2E1, CCHCR1, WDR44, H1-0, BARX2, CLCA1, GDPD2, CERS6, PHKA2, GLB1L2, FOXRED2, SMYD2, NSMF, WDR13, LIMA1,
SLC41A3, SH3BP5L, SEMA4A, FAM3D, MTHFD2, KIF20B, CDK10, TSEN2, GTF2IRD2B, GSKIP, BTNL8, ZCCHC10, PGA4, DDAH1, STOML1, MEPCE, HSPG2, MBTD1, TENT5C, PGPEP1, LTB, LRRC49, EXOC3, ZNF586, B3GALT5,
TCP1, EDEM2, GUCA2B, KCNK15, FA2H, KRTCAP2, FAAH2, RNF38, ARL15, SPAM1, TMEM125, TMEM267, POU2AF3, MICAL1, ANGPT2, IL15, LOC102724652, NAA16, RHOF, ASAP3, SLC61A1, NUP85, FGFR1, NCKAP1L, PPP1R9A,
CHP2, CREB3L1, ADGRG5, PPP1R14D, GLDN, HERPUD2, CORO7-PAM16, MUC3B, SMAP1, FANCC, KLHL24, DCDC2, CA7, UBA5, PLEKHA1, STX12, TUBAL3, NMUR2, CLTRN, PEX6, UBAP1, INSL5, APPL2, GAPVD1, MIOX,
SLC19A2, COQ10A, IMPDH2, RAI1, TRNAU1AP, ATP6V0D2, SLC44A4, NKAPD1, HSD17B11, NECAP2, RUBCNL, TMEM184A, CYB5D2, PFDN1, PDCD6, SCFD2, STEAP3, RNASE2, ABLIM3, TMEM214, GRAMD2B, SRSF9, SLC14A1, LGALS3BP, ATP10B,
GPATCH4, UCK1, FTH1, NUCKS1, EPS8L3, UBE2S, DDX56, ARSD, LGALS9, TERF2IP, TMEM80, SLC16A1, SLC22A4, NFIB, DHX58, NTRK1, CNPPD1, TRAPPC3, SLC25A16, P4HTM, TTC23, SLC9A2, DNTTIP2, HOXA9, SOD1,
CTSO, CPE, CDKN2AIP, PATZ1, FABP1, CLEC18C, RPS29, MED18, NOP14, SH3D19, PPP1R12A, AKR1C2, ATP4B, PSG3, WFDC2, ACTRT3, LYG1, UNC45A, TMEM248, SURF1, ZNF616, WDR77, MELK, AGRN, RNF186,
HOXD9, MLXIPL, CCDC127, TADA3, CCL7, OXCT1, HACD4, RP1L1, RNF185, TAF1B, RNASE1, PPP1R26, RNASET2, ASCC2, SRPRB, RPS5, LMLN, DVL2, USH1C, AZGP1, NARS1, SIDT1, FBXW5, SPATA20, PIGG,
CHST12, SPTY2D1, PRRC2C, PGAP3, FTSJ3, DRC3, MSTN, SLC25A34, PDE10A, DOCK10, MRPS34, SVEP1, FBXL12, CD82, ASPN, CLTC, TXNDC12, HABP2, GSTM1, TMEM61, RANBP3, LAMTOR5, PLK1, SLC22A2, ROBO4,
STK16, SERBP1, SPINT2, MRAP2, CGNL1, PPHLN1, XRN2, PDZK1, CLDN7, BOLA1, NPRL2, GSN, HFE, GCHFR, SEC11A, VTA1, ACSL5, AOC1, GLMP, MOCS1, GFM2, TCF7L2, SLC22A7, CFB, DPP3,
PCDH18, VPS35, CNOT11, SAMD9, ERAL1, CBX4, FLVCR2, MT1M, TNFRSF10B, GLO1, ARTN, WNT11, RAB25, WSB1, TM4SF20, JDP2, PCNX1, ANAPC1, ITM2C, ZFP64, SNX2, BTG1, HDAC8, H2AC11, SMCO4,
PROM1, GJB2, MAP3K10, TSKU, GALNT12, PHOSPHO1, SPDEF, PYY, INO80B, ATRIP, SPINT1, RSL24D1, TCEA3, DENND1C, BIN2, RPS9, POLR2J, LRRC14, MYO5B, NOXA1, VPS8, TMTC3, ZNF830, ALDOC, DNAJB12,
ASPHD1, POF1B, TPD52, PTPRR, PARP8, USP34, BCLAF3, ESRP1, LIF, NIPSNAP1, TMEM39B, KCTD11, C1R, FAM222B, TUT1, DUSP2, CLMN, TPM1, AGTRAP, CEP89, ABCF2, FHIT, ARHGAP32, DUSP6, TMX3,
TMEM45B, KRT18, CLEC18A, ESAM, ANKRD13C, TBC1D9B, DMRT3, BOLA3, HSP90AB1, DHRS9, ANXA2, DHRS3, NDE1, MFSD11, NQO1, CYP27A1, HPDL, PODN, C2CD4A, B4GALT4, SWT1, LSAMP, ELP6, TMED10, SUPT3H,
DPY19L4, TNIP1, GUF1, GABARAPL1, BTNL3, EIF3L, NAA35, TM2D3, TDP2, HHLA2, DNAJA3, ZG16, MGME1, REG4, ASB8, CYTL1, ESYT2, VSIG2, CNOT8, AMT, ZNF561, IMMT, ZNF529, RASAL3, PRPF4,
SULT1A1, LGALS3, UPP1, MUC13, SLC23A3, TMBIM1, SLC22A12, MUC2, TNFRSF21, DPH2, NAGPA, GPBP1L1, POLR1D, AP1M2, TLDC2, TCF19, SLC35D2, AOX1
